# ureteric bud development

Organism: Homo sapiens
Source: Harmonizome dataset GO Biological Process Annotations 2023
Set type: biological process
Association: gene-biological process associations from curated gene annotations
Measurement: association by literature curation

The process whose specific outcome is the progression of the ureteric bud over time, from its formation to the mature structure. (Gene Ontology, GO_0001657)

Genes (19):
BMP2, BMP4, BMP7, CER1, FGFR2, FOXC1, FOXJ1, GPC3, LHX1, NPNT, OXSR1, PKD2, ROBO2, SALL1, SIX1, SLIT2, TCF21, WNT11, WT1

Link: http://amigo.geneontology.org/amigo/term/GO_0001657
